vinculin binding
Homo sapiens, Gene Ontology annotations

Binding to vinculin, a protein found in muscle, fibroblasts, and epithelial cells that binds actin and appears to mediate attachment of actin filaments to integral proteins of the plasma membrane.

Identifier: GO:0017166
Parent terms: is a cytoskeletal protein binding
Aspect: molecular function
Evidence codes: IBA biological aspect of ancestor; IDA direct assay; IEA electronic annotation; IPI physical interaction

Genes annotated directly (12):
- ACTN1 (actinin alpha 1): enables, IDA PMID:11223950; IPI with VCL PMID:15988023; IEA
- CORO2B (coronin 2B): enables, IPI with VCL PMID:29162887
- CTNNA1 (catenin alpha 1): enables, IPI with VCL PMID:9700171
- DAG1 (dystroglycan 1): enables, IPI with VCL PMID:18341635
- DMD (dystrophin): enables, IPI with VCL (occurs in platelet) PMID:16803572; IEA
- NRAP (nebulin related anchoring protein): enables, IEA
- PXN (paxillin): enables, IPI with VCL PMID:9054445
- RTCB (RNA 2',3'-cyclic phosphate and 5'-OH ligase): enables, IPI with VCL PMID:15163412
- SORBS3 (sorbin and SH3 domain containing 3): enables, IPI with VCL PMID:9885244
- SYNM (synemin): enables, IDA PMID:18028034; IBA
- TLN1 (talin 1): enables, IPI with VCL PMID:15070891
- UTRN (utrophin): enables, IPI with VCL (occurs in platelet) PMID:16803572; IEA
